oligosaccharide biosynthetic process
Homo sapiens, Harmonizome dataset GO Biological Process Annotations

The chemical reactions and pathways resulting in the formation of oligosaccharides, molecules with between two and (about) 20 monosaccharide residues connected by glycosidic linkages. (Gene Ontology, GO_0009312)

Link: http://amigo.geneontology.org/amigo/term/GO:0009312
Set type: biological process
Association: gene-biological process associations from curated gene annotations
Measurement: association by literature curation

Genes (13):
- B3GALNT1 (beta-1,3-N-acetylgalactosaminyltransferase 1 (Globoside blood group))
- B3GALT1 (beta-1,3-galactosyltransferase 1)
- B3GALT2 (beta-1,3-galactosyltransferase 2)
- B4GALT1 (beta-1,4-galactosyltransferase 1)
- COG2 (component of oligomeric golgi complex 2)
- FUT3 (fucosyltransferase 3 (Lewis blood group))
- FUT8 (fucosyltransferase 8)
- LALBA (lactalbumin alpha)
- MGAT2 (alpha-1,6-mannosyl-glycoprotein 2-beta-N-acetylglucosaminyltransferase)
- MPDU1 (mannose-P-dolichol utilization defect 1)
- ST6GALNAC1 (ST6 N-acetylgalactosaminide alpha-2,6-sialyltransferase 1)
- ST6GALNAC5 (ST6 N-acetylgalactosaminide alpha-2,6-sialyltransferase 5)
- ST6GALNAC6 (ST6 N-acetylgalactosaminide alpha-2,6-sialyltransferase 6)
